# Quadriplegia

Organism: Homo sapiens
Source: Harmonizome dataset DISEASES Text-mining Gene-Disease Association Evidence Scores 2025
Set type: disease
Association: gene-disease associations from automated text-mining of biomedical literature
Measurement: association by text-mining

Genes (233):
MOG, ALDH3A2, AP4S1, AP4E1, AP4B1, AP4M1, MBP, CRP, ATP1A3, ALB, IL6, GFAP, CD4, KCNJ18, TRAPPC2L, BDNF, NFASC, IFNG, AIF1, CKMT2, CKB, CKMT1B, CKM, SOD1, INS,
TNF, IL17A, PTPRC, SCN4A, IL1B, IL10, RBFOX3, MAG, OMG, ITGAM, NTF3, TUBA1A, ATP1A2, AOC3, CACNA1S, F2, CD8A, NGF, PLP1, KANK1, MYH14, CNTNAP1, SPG11, PIK3C2A, HMBS,
ALS2, CNTF, PXDNL, AVP, PXDN, SLC16A2, FOXP3, RTN4, TEPSIN, NEFH, IL4, GDNF, KCNQ2, F3, CSF2, REN, TGFB1, CNTN1, PLAT, IL2, CPZ, RNASEH2B, CD19, RAB3GAP1, PLA2G6,
ARSA, GJC2, CCL2, STXBP1, OLIG2, ITGAX, ACTB, SLC19A3, IGF1, ALAS1, BTD, TUBB4A, IFNB1, FCGR3B, ACE2, MB, RAB3GAP2, GALC, ACE, FCGR3A, CD68, GAPDH, SLC1A3, COL4A1, CACNA1A,
FA2H, GPT, IL1A, SUMF1, PNPLA6, CD69, CXCL10, POMC, FCGR2B, SELL, FGF2, CX3CR1, TRAPPC11, ARG1, KCNC2, NTF4, PTH, CNP, TMEM119, TPGS1, AKT1, FCGR2A, POLR3H, CYP2U1, THY1,
SLC1A4, RNASEH2C, ZC4H2, KIF1A, KCNJ2, TBX21, NES, TLR4, FGF17, DNAH8, RGCC, CCL3, TRAPPC1, AP5Z1, CD44, CASP3, CD28, TUBB2B, MTOR, LRRC24, KCNT1, LRRC14, CSF3, GAP43, CNTNAP2,
TARDBP, ERI1, CCL5, OR5H15, S100B, FGF4, FGF22, IL13, RTN4R, CXCL8, SPG21, SPR, FGF10, CD86, PIBF1, TRAPPC4, FGF18, NEFL, FGF9, TRAPPC8, GNB1, GALNS, FGF3, FGF6, FGF16,
SPAST, PNKP, FGF20, TRAPPC12, FGF5, FN1, FGF7, MAPT, SETX, HPRT1, ENO2, RNASEH2A, ENG, TAC1, PRUNE1, FGF8, ALDH1L1, SPG7, MMP9, ALAD, CDKL5, MTHFR, SMAD9, EPO, IFNA1,
DENND2A, UBQLN2, NCAN, SERPINC1, ATAD3A, PPP6R3, SPPL2A, SCN1A, FUS, MAP2, NCAM1, CHAT, KCNE3, JUN, OR2G3, C19orf12, TTLL1, ARFGEF2, STAT3, CXCL1, PRRT2, NAGS, ATP12A, RHOBTB2, CD34,
PLG, LGI1, C9orf72, AMPH, ATP4A, FIG4, TAAR6, WASHC5
